Organism: Escherichia coli K-12
Source: Gene Ontology annotations
Aspect: molecular function
Evidence codes: EXP inferred from experiment; IEA electronic annotation

Genes annotated directly (1):
- caiT (L-carnitine:gamma-butyrobetaine antiporter): enables, EXP PMID:12163501; EXP PMID:20829798; EXP PMID:30846799; IEA

GO term: (R)-carnitine:4-(trimethylammonio)butanoate antiporter activity
Enables the transfer of a solute or solutes from one side of a membrane to the other according to the reaction: (R)-carnitine(out) + 4-(trimethylammonio)butanoate(in) = (R)-carnitine(in) + 4-(trimethylammonio)butanoate(out).
Identifier: GO:0044667
Synonyms: (R)-carnitine:gamma-butyrobetaine antiporter activity; L-carnitine:4-(trimethylammonio)butanoate antiporter activity; L-carnitine:gamma-butyrobetaine antiporter activity
Parent terms: is a antiporter activity; is a (R)-carnitine transmembrane transporter activity; is a 4-(trimethylammonio)butanoate transmembrane transporter activity
